ZNF92 (zinc finger protein 92)
Homo sapiens, ChEA3 tissue library, innate immunity

Content: genes co-expressed with the factor in samples of this tissue

Co-expressed genes (300):
GTF3C3, ZNF28, BBS10, CEBPZ, SHOC2, RP11-163E9.2, RP11-383G10.3, ZNF207, NDUFB5P1, AC007919.18, NPM1P35, KDM6A, ARHGEF3, RP11-89K11.1, RARS2, POLK, SMU1, TAF2, DNAAF2, SDE2, RP3-425C14.6, SCLT1, PA2G4P4, POT1, BEND4,
RP11-231C14.6, RMC1, ATF1, ZAR1L, TMEM202, TMEM135, MRPS10P1, ZNF567, FTH1P24, VCPKMT, SETP16, OTOGL, SETP22, PCF11, DUX4L18, MALRD1, RP11-49C9.2, CHD1, KLHL15, ZNF669, TGS1, DGKE, ZBTB2, TRAF5, STAG1,
SUDS3P1, ATP6V0A2, RP11-175I17.6, UVRAG, AP000445.1, CTB-55P19.1, CTC-394G3.1, UPP2, OR5T1, BOLA3P2, KLF2P1, RP11-397G17.1, RP11-261B23.2, IFI16, MTND2P6, FAM25EP, RP13-580B18.1, RP11-96C23.12, RP5-860F19.8, IQCB1, CTD-2186M15.1, ICE2, ZNF90P1, TADA1, RP11-118B18.3,
ANKK1, SMG1P2, ZNF451, AC067945.3, ZNF391, THUMPD1, SACK1E, RAP1AP, RP13-395E19.4, TLR7, RP11-212D19.4, NEMP2, NOX1, MARCHF7, RP11-686D22.7, NSFP1, PAX6, PARGP1, LRRC40, ZNF230, SI, RP11-1094M14.8, ZNF79, APOBEC2, YME1L1,
RP11-727A23.1, TTLL13, NOC3L, RPL7P7, MED13L, RP11-462D18.2, VPS36, PARP11, RP4-675G8.3, COPS4, CLINT1, RPS4XP5, CDR2, DDHD1, PEX3, C21orf91, SIRT1, MNAT1, ZBTB11, ZMYM5, BDP1, FYTTD1, INTS7, TMF1, TRIM22,
MTND4P14, CASP8AP2, ATP11C, TRIM64EP, GPATCH1, ALG11, SLC2A13, BTAF1, STAP1, RP11-1378G18.1, FRYL, STN1, ZNF699, MIS12, XRCC5, FBXW7, LIN52, SPTLC1, ARID1B, USP15, OR13I1P, RP11-632K20.7, RP11-766F14.2, RICTOR, P2RY10,
GPATCH11, GTF2IRD2P1, GGPS1, HLF, SRGAP2, ERCC6L2, PRPF40A, GALNT3, RAB6D, HSPB9, RP11-532L16.1, MAK16, DUSP11, UBR1, RNF138, TVP23B, GABPB1, NUP88, RP11-717K11.2, ZC3H15, CMTR2, IFI44L, PRR9, MIER3, B3GALNT2,
BCLAF1, UBR2, TLL1, DDX50, CWF19L2, ASCC3, KDM5A, CEP44, ZNF572, TPTE2, PDE7A, ZNF175, KANSL1L, POLB, RP11-157K17.5, STAT1, USP25, MYNN, DUXA, TAF7, RLIMP1, WAPL, ABCC2, NRIP1, ZNF525,
PPP1R2, QRSL1, IMMP2L, HIGD1B, CDKAL1, NGLY1, AC243756.1, PHIP, WFDC2, CERS6, METTL16, RP11-403I13.4, C10orf71, FBXO4, UMAD1, NUP160, TIMM44, TAS2R30, CDC7, MTND5P14, ZNF486, GAPVD1, COPB1, TASL, NPM1P29,
PABPC4L, SCART1, ZNF551, EXOSC9, LZTFL1, SETX, C5orf34, RP11-411B10.4, PTBP3, SCAF8, ZNF510, RP11-697E2.7, PGAM1P7, WAC, CYLC2, RP11-407P15.1, TRA2B, RP11-404K5.2, SLFN12, ZNF721, SRBD1, H2BC18, JADE3, STX17, RP1-261D10.1,
ANGPTL3, RBM39, SLU7, ATE1OSP, SRSF10, OMA1, CPSF6, BICRAL, RAPGEF6, SDCBPP1, RP11-5P18.1, ARFGEF1, FAM13B, ELF1, PKN2, SGK2, R3HDML, SRP72P2, LEMD3, CYP2U1, SENP6, HAUS6, RPAP3, SNX16, ZNF345,
RP11-548K23.11, CATSPERT, ATAD2B, RPS3AP34, PRPF39, SLC26A7, ANKRD18CP, RBM27, AFTPH, DDX5, THOC2, H2AZP1, PIK3CG, AL022067.1, AP004289.1, NHP2P1, SCML2, ITCH, RBAK, FUBP1, FAM30B, EAF2, ATP12A, AC079807.3, ZNF773
